Hand1 (heart and neural crest derivatives expressed 1)
Mus musculus, DoRothEA, low-confidence levels D and E

Confidence scale: A (highest, curated) to E (lowest, predicted from motifs or co-expression)

Confidence E, positive mode of regulation (83):
- Actg2 (actin, gamma 2, smooth muscle, enteric)
- Actl9 (actin-like 9)
- Adad1 (adenosine deaminase domain containing 1)
- Adam30 (a disintegrin and metallopeptidase domain 30)
- Adrb3 (adrenergic receptor, beta 3)
- Asb15 (ankyrin repeat and SOCS box-containing 15)
- Awat2 (acyl-CoA wax alcohol acyltransferase 2)
- Bpifa1 (BPI fold containing family A, member 1)
- Bpifa3 (BPI fold containing family A, member 3)
- Bpifa5 (BPI fold containing family A, member 5)
- Cacng2 (calcium channel, voltage-dependent, gamma subunit 2)
- Cartpt (CART prepropeptide)
- Cdk5r2 (cyclin dependent kinase 5, regulatory subunit 2)
- Cdon (cell adhesion associated, oncogene regulated)
- Chrm2 (cholinergic receptor, muscarinic 2, cardiac)
- Crh (corticotropin releasing hormone)
- Csn3 (casein kappa)
- Cylc1 (cylicin, basic protein of sperm head cytoskeleton 1)
- Cylc2 (cylicin, basic protein of sperm head cytoskeleton 2)
- Des (desmin)
- Dmrt1 (doublesex and mab-3 related transcription factor 1)
- Dpp6 (dipeptidylpeptidase 6)
- Dpysl5 (dihydropyrimidinase-like 5)
- Fyb2 (FYN binding protein 2)
- Garin3 (golgi associated RAB2 interactor 3)
- Garin5b (golgi associated RAB2 interactor family member 5B)
- Gnao1 (guanine nucleotide binding protein, alpha O)
- Hand2 (heart and neural crest derivatives expressed 2)
- Hoxc11 (homeobox C11)
- Hoxd13 (homeobox D13)
- Hspb3 (heat shock protein family B (small) member 3)
- Hspb6 (heat shock protein family B (small) member 6)
- Irx4 (Iroquois homeobox 4)
- Isx (intestine specific homeobox)
- Krt31 (keratin 31)
- Krt33a (keratin 33A)
- Krt33b (keratin 33B)
- Krtap1-5 (keratin associated protein 1-5)
- Krtap4-7 (keratin associated protein 4-7)
- Krtap5-2 (keratin associated protein 5-2)
- Krtap8-1 (keratin associated protein 8-1)
- Lmo1 (LIM domain only 1)
- Lrrc10 (leucine rich repeat containing 10)
- Mab21l2 (mab-21-like 2)
- Marchf11 (membrane associated ring-CH-type finger 11)
- Mbl2 (mannose-binding lectin (protein C) 2)
- Morn5 (MORN repeat containing 5)
- Nkx2-3 (NK2 homeobox 3)
- Ntsr1 (neurotensin receptor 1)
- Odam (odontogenic, ameloblast asssociated)
- Otx2 (orthodenticle homeobox 2)
- Pacsin3 (protein kinase C and casein kinase substrate in neurons 3)
- Pdha2 (pyruvate dehydrogenase E1 alpha 2)
- Plppr5 (phospholipid phosphatase related 5)
- Pou3f4 (POU domain, class 3, transcription factor 4)
- Psd (pleckstrin and Sec7 domain containing)
- Pth (parathyroid hormone)
- Rsph6a (radial spoke head 6 homolog A (Chlamydomonas))
- Semg1 (semenogelin 1)
- Sertm2 (serine rich and transmembrane domain containing 2)
- Shisal1 (shisa like 1)
- Six6 (sine oculis-related homeobox 6)
- Slc2a4 (solute carrier family 2 (facilitated glucose transporter), member 4)
- Slc8a2 (solute carrier family 8 (sodium/calcium exchanger), member 2)
- Smpx (small muscle protein, X-linked)
- Sohlh1 (spermatogenesis and oogenesis specific basic helix-loop-helix 1)
- Sox11 (SRY (sex determining region Y)-box 11)
- Spaca1 (sperm acrosome associated 1)
- Spaca7 (sperm acrosome associated 7)
- Spata31d1a (spermatogenesis associated 31 subfamily D, member 1A)
- Spata31d1b (spermatogenesis associated 31 subfamily D, member 1B)
- Spata31d1c (spermatogenesis associated 31 subfamily D, member 1C)
- Spata31d1d (spermatogenesis associated 31 subfamily D, member 1D)
- Spmip9 (sperm microtubule inner protein 9)
- Svs3a (seminal vesicle secretory protein 3A)
- Svs3b (seminal vesicle secretory protein 3B)
- Tmco5a (transmembrane and coiled-coil domains 5A)
- Tmem35a (transmembrane protein 35A)
- Tmigd1 (transmembrane and immunoglobulin domain containing 1)
- Trim15 (tripartite motif-containing 15)
- Uncx (UNC homeobox)
- Wt1 (WT1 transcription factor)
- Zpbp2 (zona pellucida binding protein 2)
